# regulation of respiratory burst

Organism: Mus musculus
Source: Gene Ontology annotations
Aspect: biological process
Evidence codes: IEA electronic annotation; ISO sequence orthology

Any process that modulates the rate frequency or extent of a phase of elevated metabolic activity, during which oxygen consumption increases; this leads to the production, by an NADH dependent system, of hydrogen peroxide (H2O2), superoxide anions and hydroxyl radicals.

Genes annotated directly (3):
- Noxa1 (NADPH oxidase activator 1): involved in, IEA; ISO
- Rac1 (Rac family small GTPase 1): involved in, IEA; ISO
- Rac2 (Rac family small GTPase 2): involved in, IEA; ISO

Further genes annotated to more specific terms (15):
- Apoh (apolipoprotein H)
- Bcr (BCR activator of RhoGEF and GTPase)
- Camk1d (calcium/calmodulin-dependent protein kinase ID)
- Clec7a (C-type lectin domain family 7, member a)
- Dusp10 (dual specificity phosphatase 10)
- Grn (granulin)
- Ins1 (insulin I)
- Ins2 (insulin II)
- Insr (insulin receptor)
- Jchain (immunoglobulin joining chain)
- Lbp (lipopolysaccharide binding protein)
- Ncf1 (neutrophil cytosolic factor 1)
- Rps19 (ribosomal protein S19)
- S100a9 (S100 calcium binding protein A9 (calgranulin B))
- Slamf8 (SLAM family member 8)

Identifier: GO:0060263
Parent terms: is a regulation of metabolic process
Regulates: regulates respiratory burst
Child terms with annotated genes: regulation of respiratory burst involved in inflammatory response (9); positive regulation of respiratory burst (8); negative regulation of respiratory burst (8)
